GO term: podocyte differentiation
Species: Rattus norvegicus
Database: Gene Ontology annotations
Description: The process in which a relatively unspecialized cell acquires specialized features of a glomerular visceral epithelial cell. A glomerular visceral epithelial cell is a specialized epithelial cell that contains 'feet' that interdigitate with the 'feet' of other glomerular epithelial cells.
Identifier: GO:0072112
Synonyms: glomerular visceral epithelial cell differentiation
Parent terms: is a renal filtration cell differentiation; is a glomerular epithelial cell differentiation
Child terms with annotated genes: podocyte development (10); metanephric podocyte differentiation (2)
Aspect: biological process
Evidence codes: IEA electronic annotation; ISO sequence orthology; ISS sequence or structural similarity

Genes annotated directly (9):
- Basp1 (brain abundant, membrane attached signal protein 1): involved in, ISO
- Cd24 (CD24 molecule): involved in, ISS; ISO
- Edn1 (endothelin 1): involved in, IEA; ISO
- Ednra (endothelin receptor type A): involved in, ISO
- Ext1 (exostosin glycosyltransferase 1): acts upstream of or within positive effect, ISO
- Klf15 (KLF transcription factor 15): involved in, ISO
- Prom1 (prominin 1): involved in, IEA; ISO
- Ptpro (protein tyrosine phosphatase, receptor type, O): involved in, IEA; ISO
- Wt1 (WT1 transcription factor): involved in, ISS; ISO

Genes annotated directly: acts upstream of or within, ISO (4):
Foxc2 Cd2ap Hs3st3b1 Hs3st3a1

Further genes annotated to more specific terms (9):
Nphs2, Jag1, Lamb2, Myo1e, Notch2, Magi2, Ampd2, Asxl1, Podxl
